Organism: Mus musculus
Source: miEAA, miRWalk GO mature

microRNAs (65):
- mmu-miR-196a-5p
- mmu-miR-30e-5p
- mmu-miR-16-5p
- mmu-miR-133a-5p
- mmu-miR-324-3p
- mmu-miR-375-3p
- mmu-miR-335-5p
- mmu-miR-106b-5p
- mmu-miR-93-5p
- mmu-miR-223-3p
- mmu-miR-451a
- mmu-miR-184-3p
- mmu-miR-190a-5p
- mmu-miR-140-5p
- mmu-miR-133a-3p
- mmu-miR-19b-3p
- mmu-miR-322-5p
- mmu-miR-34b-5p
- mmu-miR-425-5p
- mmu-miR-203-3p
- mmu-miR-301b-3p
- mmu-miR-468-3p
- mmu-miR-103-3p
- mmu-miR-145a-5p
- mmu-miR-24-3p
- mmu-miR-143-3p
- mmu-miR-541-5p
- mmu-miR-149-5p
- mmu-miR-294-3p
- mmu-mir-137
- mmu-miR-122-5p
- mmu-miR-351-5p
- mmu-miR-7b-5p
- mmu-miR-204-5p
- mmu-miR-291b-3p
- mmu-miR-195a-5p
- mmu-miR-15b-5p
- mmu-miR-298-5p
- mmu-miR-124-3p
- mmu-miR-449a-5p
- mmu-miR-340-5p
- mmu-miR-136-5p
- mmu-miR-758-3p
- mmu-miR-125b-5p
- mmu-miR-295-3p
- mmu-miR-297a-5p
- mmu-miR-181a-5p
- mmu-miR-574-5p
- mmu-miR-503-5p
- mmu-miR-291a-3p
- mmu-miR-302d-3p
- mmu-miR-17-5p
- mmu-mir-98
- mmu-miR-92a-3p
- mmu-miR-101a-3p
- mmu-let-7b-5p
- mmu-miR-155-5p
- mmu-miR-483-3p
- mmu-miR-15a-5p
- mmu-miR-26a-5p
- mmu-miR-9-5p
- mmu-miR-1a-3p
- mmu-miR-466h-5p
- mmu-miR-362-5p
- mmu-miR-31-5p

microRNA set: GO0007049 cell cycle
